# tRNA nucleoside ribose methylation

Organism: Schizosaccharomyces pombe
Source: Gene Ontology annotations
Aspect: biological process
Evidence codes: IBA biological aspect of ancestor; IEA electronic annotation; ISS sequence or structural similarity

The process that results in the modification of the sugar of a nucleoside in tRNA at the 2'O position.

Genes annotated directly (2):
- trm7 (tRNA 2'-O-ribose methyltransferase): involved in, IEA
- trm732 (tRNA methylation protein): involved in, ISS; IBA

Further genes annotated to more specific terms (1):
trm734

Identifier: GO:0002128
Parent terms: is a tRNA methylation
Child terms with annotated genes: wobble position ribose methylation (2)
